CABYR (Homo sapiens): relations recorded in curated interaction databases

CABYR interacts with BRCA1 (BioGRID) [PMID 22990118]; CS (BioGRID) [PMID 34079125]; DNAJB12 (BioGRID) [PMID 33961781]; GSK3B (IntAct/BioGRID) [PMID 15752768]; PAXIP1 (BioGRID) [PMID 22990118]; PDHA1 (BioGRID) [PMID 34079125].